Organism: Caenorhabditis elegans
Source: Alliance of Genome Resources disease annotations
Evidence codes: IEA electronic annotation

Associated genes (1):
- rab-11.1 (Ras-related protein rab-11.1): implicated via orthology, IEA based on RAB11B (Hsa)

Disease: neurodevelopmental disorder with ataxic gait, absent speech, and decreased cortical white matter
An autosomal dominant intellectual developmental disorder characterized by severely delayed psychomotor development apparent from infancy including delayed and difficulty walking, intellectual disability, and absent speech; decreased cortical white matter often with other brain anomalies; and variable additional features including hip dysplasia, tapering fingers, and seizures that has material basis in heterozygous mutation in the RAB11B gene on chromosome 19p13.
Identifier: DOID:0070753
Synonyms: NDAGSCW; RAB11B-RELATED CONDITION
Parent terms: is a autosomal dominant intellectual developmental disorder; is a Leukoencephalopathies
